Organism: Homo sapiens
Source: Probes & Drugs

Targets (4):
- ADRA1D (adrenoceptor alpha 1D): antagonist; biochemical pActivity 9.0
- ADRA1B (adrenoceptor alpha 1B): antagonist; biochemical pActivity 9.94
- HTR2A (5-hydroxytryptamine receptor 2A): antagonist; biochemical pActivity 9.82
- ADRA1A (adrenoceptor alpha 1A): antagonist; biochemical pActivity 10.0

Compound: MT-1207
